Disease: Autosomal dominant secondary erythrocytosis
Species: Homo sapiens
Database: Orphanet rare diseases and associated genes
Description: A rare, genetic, hematologic disease characterized by increased levels of serum hemoglobin, hematocrit and erythrocyte mass, associated with elevated or inappropriately normal erythropoietin serum levels, occurring in various members of a family and with autosomal dominant inheritance.
Identifier: ORPHA:247511
Parent terms: is a Congenital secondary erythrocytosis

Associated genes (6):
- EGLN1 (egl-9 family hypoxia inducible factor 1): disease-causing germline mutation(s) (loss of function), PMID:16407130 PMID:24115288
- EPAS1 (endothelial PAS domain protein 1): disease-causing germline mutation(s) (gain of function), PMID:18184961 PMID:24115288
- EPO (erythropoietin): disease-causing germline mutation(s) (gain of function), PMID:29514032
- HBA1 (hemoglobin subunit alpha 1): disease-causing germline mutation(s), PMID:34440325
- HBA2 (hemoglobin subunit alpha 2): disease-causing germline mutation(s), PMID:34440325
- HBB (hemoglobin subunit beta): disease-causing germline mutation(s), PMID:34440325
